Doublecortin superfamily (DCDC)
Homo sapiens, HGNC gene groups

References: PMID:16869982, PMID:16628014.

Identifier: HGNC group 1369

Members (10):
- DCLK2 (doublecortin like kinase 2)
- DCX (doublecortin)
- DCLK1 (doublecortin like kinase 1)
- DCDC2C (doublecortin domain containing 2C)
- DCLK3 (doublecortin like kinase 3)
- DCDC2B (doublecortin domain containing 2B)
- RP1L1 (RP1 like 1)
- RP1 (RP1 axonemal microtubule associated)
- DCDC1 (doublecortin domain containing 1)
- DCDC2 (doublecortin domain containing 2)
